Disease: germinoma
Species: Xenopus tropicalis
Database: Alliance of Genome Resources disease annotations
Description: A germ cell cancer that lacks histologic differentiation. It usually refers to a tumor in the brain.
Identifier: DOID:3304
Synonyms: germinomas
Parent terms: is a brain cancer; is a germ cell cancer
Child terms with annotated genes: seminoma (35); dysgerminoma (8)
Evidence codes: IEA electronic annotation

Associated genes (8):
- cdkn2b (cyclin-dependent kinase inhibitor 2B): implicated via orthology, IEA based on CDKN2A (Hsa)
- pdpn (podoplanin): marker via orthology, IEA based on PDPN (Hsa)
- ccnd2 (cyclin D2): marker via orthology, IEA based on CCND2 (Hsa)
- braf (B-Raf proto-oncogene, serine/threonine kinase): implicated via orthology, IEA based on BRAF (Hsa)
- alpl (alkaline phosphatase, liver/bone/kidney): implicated via orthology, IEA based on PHO8 (Sce)
- alpi (alkaline phosphatase, intestinal, gene 1): implicated via orthology, IEA based on PHO8 (Sce)
- mgp (matrix Gla protein): marker via orthology, IEA based on MGP (Hsa)
- alpi.2 (alkaline phosphatase, intestinal, gene 2): implicated via orthology, IEA based on PHO8 (Sce)

Further genes annotated to more specific terms (33):
- pcna (proliferating cell nuclear antigen)
- LOC108644826 (gastrula zinc finger protein XlCGF57.1-like)
- jup (junction plakoglobin)
- smad4 (SMAD family member 4)
- kit (KIT proto-oncogene receptor tyrosine kinase)
- hras (HRas proto-oncogene, GTPase)
- pou5f3.3 (POU class 5 homeobox 3, gene 3)
- pdgfra (platelet derived growth factor receptor alpha)
- kcnq1 (potassium channel, voltage gated KQT-like subfamily Q, member 1)
- xrcc1 (X-ray repair complementing defective repair in Chinese hamster cells 1)
- fhit (fragile histidine triad)
- pou5f3.2 (POU class 5 homeobox 3, gene 2)
- fgfr2 (fibroblast growth factor receptor 2)
- tspyl2 (TSPY-like 2)
- inha (inhibin subunit alpha)
- kcne1 (potassium channel, voltage gated subfamily E regulatory beta subunit 1)
- tymp (thymidine phosphorylase)
- st14 (suppression of tumorigenicity 14)
- amhr2 (anti-Mullerian hormone receptor type II)
- chek2 (checkpoint kinase 2)
- prmt5 (protein arginine methyltransferase 5)
- pou5f3 (POU class 5 homeobox 3, gene 1)
- vegfa (vascular endothelial growth factor A)
- kras (KRAS proto-oncogene, GTPase)
- dnaaf1 (dynein axonemal assembly factor 1)
- rb1 (retinoblastoma 1)
- vegfb (vascular endothelial growth factor B)
- insr (insulin receptor)
- hmbs (hydroxymethylbilane synthase)
- faslg (Fas ligand)
- plaat4 (phospholipase A and acyltransferase 4)
- LOC496795 (zinc finger protein 84)
- fas (Fas cell surface death receptor)
